# Niemann-Pick disease type C2

Organism: Rattus norvegicus
Source: Alliance of Genome Resources disease annotations
Evidence codes: IEA electronic annotation

A Niemann-Pick disease that has material basis in an autosomal recessive mutation of the NPC2 gene on chromosome 14q24.3.

Associated genes (1):
- Npc2 (NPC intracellular cholesterol transporter 2): implicated via orthology, IEA based on NPC2 (Hsa)

Identifier: DOID:0070114
Synonyms: Niemann-Pick disease C2; NPC2; NPC2-RELATED CONDITION
Parent terms: is a Niemann-Pick disease
